Organism: Drosophila melanogaster
Source: FlyEnrichr library GO Biological Process GeneRIF Predicted zscore
Set type: genes predicted for the term from their co-expression with genes already linked to it

Genes (51):
amx ATP6AP2 beta4GalNAcTB boca Ccdc56 Cdk5 CG5961 CG7484 CHMP2B cni cpa dj-1beta eca Exo84 Grasp65 Gtpx hry kri Manf Mlc-c Mo25 mRpL55 mTerf3 Myd88 Nxt1
p38a parvin Pcmt Rab5 Rab6 Rab7 Rac1 Rheb Sar1 sau Shc shrb Snap29 Spase12 sqh Ssu72 stck strat Syb Syx13 Taf10 UbcE2M Ufm1 Vps2 Xbp1
Yif1

Gene set: sulfur amino acid metabolic process (GO:0000096)
